Disease: Secretory meningioma
Species: Homo sapiens
Database: DisGeNET, curated associations
UMLS: C1384406
Class: Neoplastic Process

Associated genes (12):
- NF2 (NF2, moesin-ezrin-radixin like (MERLIN) tumor suppressor): score 0.31; CTD; 1 papers
- PGR (progesterone receptor): score 0.31; CTD; 3 papers
- AKT1 (AKT serine/threonine kinase 1): score 0.30; CTD; 1 papers
- ALAD (aminolevulinate dehydratase): score 0.30; CTD; 1 papers
- CST3 (cystatin C): score 0.30; CTD; 1 papers
- CSTB (cystatin B): score 0.30; CTD; 1 papers
- CTSL (cathepsin L): score 0.30; CTD; 1 papers
- HES1 (hes family bHLH transcription factor 1): score 0.30; CTD; 1 papers
- PTEN (phosphatase and tensin homolog): score 0.30; CTD; 1 papers
- SMO (smoothened, frizzled class receptor): score 0.30; CTD; 1 papers
- MLLT10 (MLLT10 histone lysine methyltransferase DOT1L cofactor): score 0.30; CTD; 1 papers
- BAP1 (BRCA1 associated deubiquitinase 1): score 0.30; CTD; 1 papers
